# ZNF426 (zinc finger protein 426)

Organism: Homo sapiens
Source: ChIP-Atlas target genes
Method: ChIP-seq peaks within 1 kb of the transcription start site, averaged over public experiments; at most 1,000 genes are listed

Genes ranked by mean peak score (132):
TTC1, MTO1, RND1, TRIM15, NOL6, CWC25, LOC112694756, WNT8A, MED21, RRN3, MTFMT, KAT8, ANGPTL6, KLHL34, SDC4, REPIN1, HEBP2, LPAR3, KCNB2, GALNTL5, ADA, AMDHD1, SPATS2L, ABHD17A, CLPB,
NCKAP1L, PYCR2, DRC2, SCN3B, RPL36, DPP9, NLE1, DAGLB, COQ10A, AGMAT, CD160, FRMPD1, MB, DMD, ARHGEF19, IL12RB1, NAPSA, HTR1F, ACER3, PTP4A1, SETSIP, TRPM6, BORCS6, SPMIP10, FAM240A,
EFCAB9, SSX7, ZNF675, SLC25A16, CXXC1, ILDR1, TMEM98, CCL26, UGGT1, OTOA, CLDN23, MUC4, ADGRB3, TNFRSF12A, TYK2, NANOGNB, DSG3, TTC27, ATP5MGL, OCM2, KLHL36, SAMD13, TBCCD1, MDGA1, DACT3,
CREB5, GJB6, ZMPSTE24, TOP3B, POLR2J3, OR7A17, SDHAF1, PRR16, CASC3, NPAS4, TEX19, STX6, COL1A1, MAN2C1, PAXBP1, KDM5C, SLC25A53, OGFOD2, STAT6, FAIM, GBA1, BROX, AIDA, ZNF260, HOXB13,
BLOC1S2, LSR, EIF1, ZNF292, NDUFS7, STAM, BAG6, B9D1, ZNF383, SUPV3L1, CPPED1, CELSR3, TMEM259, AP3M2, ZNF576, IRGQ, HSD17B14, VPS33A, DYNC2I2, SLC24A1, LRIG2, INTS14, ZNF566, PEMT, POLDIP3,
AARS2, GTF2H4, RBSN, DLL3, BLOC1S1, TTI2, KMT2B
